Organism: Macaca mulatta
Source: Gene Ontology annotations
Aspect: biological process
Evidence codes: IBA biological aspect of ancestor; IEA electronic annotation

Genes annotated directly (2):
- ATAD5 (ATPase family AAA domain containing 5): involved in, IEA
- DONSON: involved in, IBA

Further genes annotated to more specific terms (18):
- BRCA2 (BRCA2 DNA repair associated)
- CDC45 (cell division cycle 45)
- CDT1
- DNA2
- GINS1 (GINS complex subunit 1)
- LIG1 (DNA ligase 1)
- MCM2 (minichromosome maintenance complex component 2)
- MCM3 (minichromosome maintenance complex component 3)
- MCM4 (minichromosome maintenance complex component 4)
- MCM6 (minichromosome maintenance complex component 6)
- PCNA
- POLA1 (DNA polymerase alpha 1, catalytic subunit)
- RAD51 (RAD51 recombinase)
- RECQL5 (RecQ like helicase 5)
- RTEL1 (regulator of telomere elongation helicase 1)
- SLC25A16 (solute carrier family 25 member 16)
- TK1 (thymidine kinase 1)
- UPF1 (UPF1 RNA helicase and ATPase)

GO term: nuclear DNA replication
The DNA-dependent DNA replication that occurs in the nucleus of eukaryotic organisms as part of the cell cycle.
Identifier: GO:0033260
Synonyms: DNA replication involved in S phase; DNA replication involved in S-phase; nuclear cell cycle DNA replication
Parent terms: is a cell cycle DNA replication
Child terms with annotated genes: pre-replicative complex assembly involved in nuclear cell cycle DNA replication (1); telomere maintenance via semi-conservative replication (5); DNA replication preinitiation complex assembly (1); nuclear cell cycle DNA replication initiation (5); DNA strand elongation involved in nuclear cell cycle DNA replication (1); mitotic DNA replication (14)
